# RIML

Organism: Caenorhabditis elegans
Source: WormBase anatomy annotations

Ring motor neuron

Genes expressed here (51):
- aat-1 (Large neutral amino acids transporter small subunit 1): WBPaper00060013
- acr-15 (Acetylcholine receptor subunit alpha-type acr-15): WBPaper00028761 | enriched, WBPaper00065841
- add-1 (Adducin-related protein 1;Class II aldolase/adducin N-terminal domain-containing protein): WBPaper00040733
- alh-9 (Putative aldehyde dehydrogenase family 7 member A1 homolog): WBPaper00064696
- cam-1 (Tyrosine-protein kinase receptor cam-1): WBPaper00003851
- ceh-27 (Homeobox domain-containing protein): WBPaper00060123 | enriched, WBPaper00061340; WBPaper00065841
- ceh-44 (Homeobox protein cut-like ceh-44): WBPaper00060123 | enriched, WBPaper00061340
- ceh-48 (One cut domain family member): WBPaper00060123 | enriched, WBPaper00061340
- ceh-89 (Homeodomain-only protein): WBPaper00060123 | enriched, WBPaper00061340
- cex-1 (Calexcitin-1): WBPaper00033064; WBPaper00046333 | enriched, WBPaper00061340; WBPaper00065841
- che-7 (Innexin): WBPaper00034741
- ckr-1 (G-protein coupled receptors family 1 profile domain-containing protein): WBPaper00062494
- crh-1 (CREB homolog crh-1): WBPaper00057205
- dop-1 (Dopamine receptor 1): enriched, WBPaper00065841 | uncertain, WBPaper00006389
- eat-4 (Major facilitator superfamily (MFS) profile domain-containing protein;putative vesicular glutamate transporter eat-4): WBPaper00044482; WBPaper00060815 | enriched, WBPaper00061340; WBPaper00065841
- efn-2 (Ephrin RBD domain-containing protein): WBPaper00044067 | enriched, WBPaper00061340; WBPaper00065841
- flp-18 (SVPGVLRF-amide 3): WBPaper00006174; WBPaper00024197; WBPaper00060815; 1 more | enriched, WBPaper00061340; WBPaper00065841
- flp-7 (TPMQRSSMVRF-amide 2): WBPaper00060815 | enriched, WBPaper00061340; WBPaper00065841
- frpr-18 (FMRFamide peptide receptor frpr-18): WBPaper00050063
- gcy-13 (Receptor-type guanylate cyclase gcy-13): WBPaper00027174; WBPaper00060815 | enriched, WBPaper00065841
- glc-3 (Ig-like domain-containing protein): WBPaper00060815
- glr-1 (Glutamate receptor 1): WBPaper00004567; WBPaper00002308; WBPaper00060815 | enriched, WBPaper00061340; WBPaper00065841
- glr-4 (GLutamate Receptor family (AMPA)): WBPaper00004567; WBPaper00060815
- glr-5 (GLutamate Receptor family (AMPA)): WBPaper00004567 | enriched, WBPaper00061340; WBPaper00065841
- goa-1 (Guanine nucleotide-binding protein G(o) subunit alpha): WBPaper00002141
- got-1.2 (Aspartate aminotransferase, cytoplasmic): WBPaper00054184
- hst-2 (Heparan sulfate 2-O-sulfotransferase hst-2): WBPaper00049369
- hst-6 (Heparan-sulfate 6-O-sulfotransferase): WBPaper00049369
- lin-11 (Protein lin-11): WBPaper00060123 | enriched, WBPaper00061340; WBPaper00065841
- lin-41 (Protein lin-41): WBPaper00061922
- lite-1 (High-energy light unresponsive protein 1): WBPaper00046411
- magi-1 (Guanylate kinase;Membrane-associated guanylate kinase, WW and PDZ domain-containing protein 2;PDZ domain-containing protein): WBPaper00034656
- mgl-2 (G-protein coupled receptors family 3 profile domain-containing protein): WBPaper00056619 | enriched, WBPaper00065841
- mod-1 (Serotonin-gated chloride channel mod-1): WBPaper00040967 | enriched, WBPaper00065841
- ncr-1 (NPC intracellular cholesterol transporter 1 homolog 1): WBPaper00024550
- nkat-1 (Aminotransferase class I/classII large domain-containing protein): WBPaper00046333 | uncertain, WBPaper00046333
- nlp-18 (Neuropeptide-Like Protein): WBPaper00062494
- nmr-1 (LITAF domain-containing protein): WBPaper00004567; WBPaper00004836; WBPaper00060815 | enriched, WBPaper00065841
- nmr-2 (Ionotropic glutamate receptor C-terminal domain-containing protein;PBPe domain-containing protein): WBPaper00004567 | enriched, WBPaper00061340; WBPaper00065841
- ocr-2 (Ion transport domain-containing protein): WBPaper00060815 | enriched, WBPaper00065841
- pdf-2 (Pigment dispersing factor homolog pdf-2): WBPaper00035124
- rig-6 (Contactin rig-6): WBPaper00033047
- syg-1 (Ig-like domain-containing protein;Synaptogenesis protein syg-1): WBPaper00033047 | enriched, WBPaper00061340
- syg-2 (Nephrin;Synaptogenesis protein syg-2): WBPaper00033047
- tax-6 (Serine/threonine-protein phosphatase 2B catalytic subunit): WBPaper00005148 | enriched, WBPaper00061340
- tdc-1 (Tyrosine decarboxylase): WBPaper00025096; WBPaper00046333 | enriched, WBPaper00061340; WBPaper00065841
- ubr-1 (E3 ubiquitin-protein ligase ubr-1): WBPaper00054184
- unc-47 (Vesicular GABA transporter): uncertain, WBPaper00050266
- unc-8 (Degenerin unc-8): WBPaper00060815
- zag-1 (Zinc finger E-box-binding homeobox protein zag-1): WBPaper00055360; WBPaper00060123
- zfh-2 (Zinc Finger and Homeobox;Zinc finger homeobox protein 4;Zinc finger protein): WBPaper00060123 | enriched, WBPaper00061340; WBPaper00065841

Genes expressed here: WBPaper00060123 (10):
- ceh-100 (Homeobox domain-containing protein)
- ceh-21 (Homeobox protein ceh-21)
- ceh-30 (Homeobox protein ceh-30)
- ceh-38 (Homeobox protein ceh-38;One cut domain family member)
- ceh-39 (Homeobox protein ceh-39)
- ceh-41 (Homeobox domain-containing protein)
- ceh-58 (Homeobox domain-containing protein)
- ceh-74 (Homeobox domain-containing protein)
- ceh-82 (Homeobox domain-containing protein)
- ceh-88 (Homeobox domain-containing protein)

Genes expressed here: enriched, WBPaper00061340; WBPaper00065841 (58):
ace-3, ace-4, acr-3, acr-6, agr-1, bug-1, C09E7.10, C54D10.5, cal-2, cat-1, ckr-2, dmd-5, dop-2, F09E10.7, F23H12.7, F32D1.3, F36D4.4, F53A2.1, F53B7.4, F59B8.1, fbxa-42, flp-28, gar-2, glb-29, H35B03.1,
K01C8.2, lgc-31, lgc-40, lgc-58, lron-11, lurp-1, nlp-11, nlp-13, nlp-40, nlp-48, npr-13, nssp-33, nssp-64, nssp-82, oct-1, odr-2, oig-4, pdfr-1, pkc-2, qui-1, R07B1.11, R12G8.1, ser-3, ser-4, sol-1,
stg-1, T06F4.1, tbc-8, trp-1, unc-77, Y106G6G.2, Y6B3B.7, zig-8

Genes expressed here: enriched, WBPaper00061340 (224):
abts-1, acp-1, acr-12, aex-3, AH9.6, aipr-1, apl-1, atln-2, B0034.1, B0198.3, B0511.11, B0511.2, bkip-1, C01G5.25, C01H6.3, C05D12.7, C06G4.6, C13F10.1, C14A11.5, C14A11.6, C16E9.2, C17H12.10, C18D1.2, C29H12.6, C31H5.5,
C34D1.4, C36B7.3, C38C3.4, C40H1.2, C50D2.2, C54G4.5, C56G2.4, C56G2.5, calf-1, cank-26, casy-1, ccdc-149, cdka-1, cla-1, clp-1, cmk-1, cnd-1, cpn-1, ctbp-1, D1079.1, del-4, dgk-1, dma-1, drn-1, E02A10.3,
egl-13, egl-21, egl-3, F07A5.4, F10E7.9, F13E9.11, F18E9.1, F22B5.4, F23C8.13, F25F8.1, F28A10.4, F28E10.1, F29A7.4, F32D8.15, F36D4.1, F36H1.11, F36H1.3, F38B2.4, F38B6.6, F39B2.3, F45E1.1, F46G11.4, F52B10.3, F54C1.6, F54E4.3,
F58H10.1, F59A7.14, F59A7.5, fbxl-5, flp-12, flp-5, fmi-1, fox-1, frm-3, ftt-2, gcy-28, gfrl-1, glb-3, gnrr-4, gpa-7, gpc-2, gpr-158, H10D18.1, hic-1, his-35, his-37, his-41, hot-8, hpo-30, hst-3.2,
ida-1, igcm-4, inx-19, jip-1, jkk-1, jnk-1, K02E10.5, K02F2.5, K08E7.6, K10C8.4, K10G9.2, lap-2, lfi-1, lin-10, lin-2, lrch-1, lron-13, lron-3, lst-5, M03C11.1, M60.6, madd-2, madd-4, magu-3, marc-4,
max-1, mig-1, mob-3, moc-2, mps-2, mpz-1, ncs-1, nlf-1, nlp-21, nlp-67, nlp-8, npr-23, nssp-60, nssp-84, octr-1, par-5, pde-4, pdf-1, pes-2.2, pgal-1, pghm-1, pod-1, ptp-3, R02E12.5, R07A4.2,
R12B2.8, rab-19, rab-3, rab-37, rabi-1, rcan-1, rep-1, rga-8, rga-9, ric-19, ric-3, ric-4, rig-5, rimb-1, sad-1, sbt-1, ser-5, sfxn-2, slc-17.1, slc-17.2, snf-1, snt-1, sod-5, sol-2, spi-2,
spig-12, srh-184, srw-60, sto-2, sto-4, sto-5, syd-1, T04A8.18, T19D12.6, T22B7.7, T28D6.4, tbc-18, tbc-7, tftc-3, tmem-132, toca-1, tpan-1, trak-1, tsp-14, ttbk-8.1, twk-35, ubh-1, ubh-2, unc-1, unc-10,
unc-104, unc-14, unc-41, unc-53, unc-57, unc-76, unc-80, VM106R.1, W05E10.2, W05H12.1, Y34D9A.8, Y51H4A.1, Y54E10BL.3, Y57G11C.22, Y60A9.3, Y61A9LA.7, Y73F8A.5, Y9C12A.1, ZC21.10, ZC443.2, ZC443.4, ZK470.1, ZK813.4, ZK863.8

Genes expressed here: enriched, WBPaper00065841 (123):
abt-5 acc-3 acdh-6 acr-17 acy-2 adt-1 aex-2 arrd-15 C02D5.2 C04E6.5 C16B8.2 C36A4.12 C51E3.6 cah-2 ceh-22 ceh-62 cex-2 col-153 col-89 cpna-5 cul-5 cut-3 D1022.9 daf-37 dmsr-4
dmsr-7 dmsr-8 dop-6 dpf-1 F09E10.6 F13D11.3 F14B4.1 F16G10.15 F19C6.3 F21D12.3 F36H9.5 F46A8.1 F46A8.11 F46A8.9 F46B6.9 F46F3.3 F48C5.2 F55D10.4 F55D12.2 F58H1.7 fbxa-182 fbxa-4 fbxc-34 flp-19 frpr-14
frpr-21 frpr-6 gar-1 gcy-22 gei-1 glb-33 glb-6 glr-2 gpa-18 grd-9 grl-14 grl-23 igeg-2 ins-22 inx-2 irk-2 K02E7.6 K11H12.9 klp-4 kqt-3 kvs-1 kvs-2 kvs-3 lgc-1 lgc-10
lgc-47 linc-146 lron-15 M05D6.10 M7.12 maf-1 mtcl-1 ncs-5 nlp-41 nlp-45 nlp-52 nlp-57 npr-15 npr-19 npr-32 npr-40 nssp-77 ntr-2 pept-3 pnc-2 pqn-63 ptrg-1 rga-6 rig-4 shl-1
snet-1 sprr-2 srz-45 sssh-1 T01G1.2 T03D8.6 T20B3.14 T25B6.4 tkr-2 tmem-138 tsp-9 tub-1 tyra-2 ugt-50 xtr-1 Y22D7AR.12 Y37F4.1 Y50D4B.2 Y73B6A.1 ZK353.10 ZK353.4 ZK721.3 ZK856.4

Identifier: WBbt:0003926
Parent terms: is a lateral ganglion left neuron; is a RIM; is a head neuron
